Gene list: Mannan polymerase I complex
Species: Homo sapiens
Database: Harmonizome dataset COMPARTMENTS Text-mining Protein Localization Evidence Scores 2025
Link: http://amigo.geneontology.org/amigo/term/GO:0140498
Set type: cellular component
Association: protein-cellular component associations from automated text-mining of biomedical literature
Measurement: association by text-mining

Genes (59):
- POLI (DNA polymerase iota)
- MOGS (mannosyl-oligosaccharide glucosidase)
- SUGCT (succinyl-CoA:glutarate-CoA transferase)
- PIGZ (phosphatidylinositol glycan anchor biosynthesis class Z (Gwada blood group))
- CLEC6A (C-type lectin domain containing 6A)
- MGAT4B (alpha-1,3-mannosyl-glycoprotein 4-beta-N-acetylglucosaminyltransferase B)
- CLEC7A (C-type lectin domain containing 7A)
- MOGAT2 (monoacylglycerol O-acyltransferase 2)
- UXS1 (UDP-glucuronate decarboxylase 1)
- MGAT4A (alpha-1,3-mannosyl-glycoprotein 4-beta-N-acetylglucosaminyltransferase A)
- DPM3 (dolichyl-phosphate mannosyltransferase subunit 3, regulatory)
- EOGT (EGF domain specific O-linked N-acetylglucosamine transferase)
- PIGC (phosphatidylinositol glycan anchor biosynthesis class C)
- ALG12 (ALG12 alpha-1,6-mannosyltransferase)
- PGA4 (pepsinogen A4)
- ALG13 (ALG13 UDP-N-acetylglucosaminyltransferase subunit)
- DPM2 (dolichyl-phosphate mannosyltransferase subunit 2, regulatory)
- PIGG (phosphatidylinositol glycan anchor biosynthesis class G (EMM blood group))
- PGA3 (pepsinogen A3)
- PIGN (phosphatidylinositol glycan anchor biosynthesis class N)
- ONECUT3 (one cut homeobox 3)
- ALG6 (ALG6 alpha-1,3-glucosyltransferase)
- ALG8 (ALG8 alpha-1,3-glucosyltransferase)
- GPAA1 (glycosylphosphatidylinositol anchor attachment 1)
- UTS2R (urotensin 2 receptor)
- DOLK (dolichol kinase)
- SAMTOR (S-adenosylmethionine sensor upstream of mTORC1)
- B4GALT5 (beta-1,4-galactosyltransferase 5)
- CLEC4E (C-type lectin domain family 4 member E)
- ALG3 (ALG3 alpha-1,3- mannosyltransferase)
- RPN2 (ribophorin II)
- ALG1 (ALG1 chitobiosyldiphosphodolichol beta-mannosyltransferase)
- POMT2 (protein O-mannosyltransferase 2)
- PIGK (phosphatidylinositol glycan anchor biosynthesis class K)
- ALG11 (ALG11 alpha-1,2-mannosyltransferase)
- POMT1 (protein O-mannosyltransferase 1)
- DPM1 (dolichyl-phosphate mannosyltransferase subunit 1, catalytic)
- DPAGT1 (dolichyl-phosphate N-acetylglucosaminephosphotransferase 1)
- POMGNT1 (protein O-linked mannose N-acetylglucosaminyltransferase 1 (beta 1,2-))
- HTN3 (histatin 3)
- LSM4 (LSM4 homolog, U6 small nuclear RNA and mRNA degradation associated)
- DAD1 (defender against cell death 1)
- RPN1 (ribophorin I)
- PIGA (phosphatidylinositol glycan anchor biosynthesis class A)
- CTNND2 (catenin delta 2)
- CD209 (CD209 molecule)
- PROK2 (prokineticin 2)
- GH2 (growth hormone 2)
- GFM1 (G elongation factor mitochondrial 1)
- LGALS3 (galectin 3)
- TLR2 (toll like receptor 2)
- CHIT1 (chitinase 1)
- CHIA (chitinase acidic)
- MBL2 (mannose binding lectin 2)
- TLR6 (toll like receptor 6)
- EXO1 (exonuclease 1)
- IL6 (interleukin 6)
- A2M (alpha-2-macroglobulin)
- XRCC5 (X-ray repair cross complementing 5)
